# G-protein beta/gamma-subunit complex binding

Organism: Rattus norvegicus
Source: Gene Ontology annotations
Aspect: molecular function
Evidence codes: IDA direct assay; IEA electronic annotation; IPI physical interaction; ISO sequence orthology

Binding to a complex of G-protein beta/gamma subunits.

Genes annotated directly (10):
- Adcy2 (adenylate cyclase 2): enables, IPI with Gnb2 PMID:16967511; IEA
- Adcy4 (adenylate cyclase 4): enables, IPI with Gnb2 PMID:16967511; IEA
- Adora1 (adenosine A1 receptor): enables, IDA PMID:12764156
- Cetn1 (centrin 1): enables, IEA; ISO
- Cetn2 (centrin 2): enables, IEA; ISO
- Cetn3 (centrin 3): enables, ISO
- Gnat1 (G protein subunit alpha transducin 1): enables, IEA; ISO
- Pik3r5 (phosphoinositide-3-kinase, regulatory subunit 5): enables, ISO
- Plcb2 (phospholipase C, beta 2): enables, IDA PMID:9931017
- Trpm3 (transient receptor potential cation channel, subfamily M, member 3): enables, ISO

Genes annotated directly: enables, IEA (17):
Adcy7, Cetn4, Gna11, Gna12, Gna13, Gna14, Gna15, Gnai1, Gnai2, Gnai3, Gnal, Gnao1, Gnaq, Gnas, Gnat2, Gnat3, Gnaz

Identifier: GO:0031683
Parent terms: is a protein-containing complex binding
